decreased inositol hexakisphosphate kinase activity
Schizosaccharomyces pombe, PomBase single-locus phenotype annotations

A molecular function phenotype in which the observed rate of inositol hexakisphosphate kinase activity is decreased.

Identifier: FYPO:0006893
Synonyms: reduced inositol hexakisphosphate kinase activity
Parent terms: is a decreased catalytic activity; is a abnormal inositol hexakisphosphate kinase activity

Genes whose perturbation gives this phenotype (1):
- asp1 (inositol hexakisphosphate kinase/inositol pyrophosphate synthase): asp1-D258A (amino_acid_mutation, Not assayed or wild type, Enzyme assay data) PMID:36468882; asp1(1-385)K224A (amino_acid_deletion_and_mutation, Overexpression, Enzyme assay data) PMID:35536002; asp1(1-385)K341A (amino_acid_deletion_and_mutation, Overexpression, Enzyme assay data) PMID:35536002; 3 more
